Factor: Myf5 (myogenic factor 5)
Organism: Mus musculus
Source: ChIP-Atlas target genes
Method: ChIP-seq peaks within 1 kb of the transcription start site, averaged over public experiments; at most 1,000 genes are listed

Genes ranked by mean peak score (1000):
Akap9 Bet1 Mafa Chrdl2 Tmed4 Tpcn1 Drc10 Tph2 Rpe Ccdc126 Zfp869 Neil1 Xndc1 Rnf121 Ndufa8 Morn5 Rapsn Exosc9 Srsf2 Mfsd11 Mettl22 Stk36 Rnf25 Paxx Castor2
Rtkn Macrod1 Rundc3a Nop14 Grk4 Tmem191 Prkn Pacrg Sack1b Ipo4 Zfp182 Arhgef2 Fdft1 Ado Xrcc1 Pinlyp Slc9a9 Ttll7 Fer Snrpa BC024978 Gm14092 Zmym4 Tigar Fam98a
E2f3 Slf2 Zmym2 Disp2 Cass4 Prorp Jmjd1c Psat1 Syne1 Adgre5 Uso1 G3bp2 Tas1r1 Nol9 Mrfap1 Srebf2 Lrba Pgs1 Bloc1s1 Napb Stk25 Fxr1 Trip12 Fbxo36 Rnf13
Camk2a Apol9a Cacnb2 Rimbp3 Zfp119a Myf5 Ppp3ca Eef1ece2 Eef1akmt4 Alg3 Scpppq1 Med27 Gck Agpat5 Rhobtb1 Kctd7 Yme1l1 Taf3 Stag1 Mastl Adam19 Cbx5 Tmem129 Tacc3 Smim11
Ints9 Hmbox1 Fbxo28 Zfp948 Trp53bp1 Zfp959 Ank1 Rhoj Eipr1 Ccdc141 Tacc1 Arhgap24 Erln Angptl2 Abracl Golga7 Tuba4a Apol9b Pigm Ing3 Endod1 Zscan25 Obsl1 Inha Borcs6
Ramp2 Nudcd1 Eny2 Rsad2 Stard13 Nwd1 Nap1l2 Ppp1r10 Llph Sparc Slc2a4 Dact3 Ptprk Rusc1 Lims1 Tspyl4 Mtnr1a Cpsf6 Smim5 Dmxl1 Ankrd1 Nfix Cpap Tnfrsf11b Hk1
Plec Pigz Pbxip1 Btbd17 Tmem87b Gm527 Tmem123 Exoc4 Cops6 Ddah2 Abr Mss51 Dnal1 Orai1 Rundc1 Ptges3l Esyt1 Slc25a32 Dcaf13 Mical1 Cdip1 Pdia5 Rpl41 Diaph2 Usf3
Kdm4c Zfp507 Tspan33 Ifi27 Prmt6 Ccdc134 Col8a1 C9orf72 Zfp3 Lrrtm2 Homer1 Rap2b Nob1 Dclre1c Ift22 Zfhx2 Cep70 Trhr2 Tuba1b Pcolce Prkar1a Arhgap19 Hsp90ab1 Tgfbrap1 AI597479
Edem2 Agbl3 Akt2 Adgrg3 Celf2 Celf6 Lzts2 Caap1 Snai2 Il17rd Dcps Nckap5 Gigyf2 Vac14 Plpp7 Capn1 Zfp119b Sgcb Arnt Naca Enpp3 Trub1 Patl1 Zfp938 Abhd16a
Plekhb1 Fign Pcx Miga2 Mpc2 Dcaf6 Tnip1 Mymx Jtb Synpo2l Dtx3l Pvalb Nectin2 Id1 Gar1 Ccn4 Deptor Gatm Dnajc7 Mettl26 Bex1 Mef2a Lrrfip1 Cmbl Pla2r1
Lsm2 Ttc7 Rnf228 Esco1 Psmd4 Eya1 Ppp1r14b Srxn1 Phf14 Coxfa4 Mamstr Stxbp5 Steap3 Krtap10-33 Ampd3 Cd82 Cyrib Dnajc1 Cdkl2 Akap19 Phaf1 Ms4a6b Arhgef40 Map1a Ccdc9b
Sytl2 Rcan1 Zfp605 Dmpk A930018P22Rik Urod Hectd3 Nol4 Pet117 Kat14 Ankhd1 Tgif2 Surf6 Lnpep Akna Sorcs2 Txndc11 Rsf1 Aamdc Vps33a Mrln Csdc2 Zhx3 Vcpip1 Nr4a3
Rhno1 Foxm1 Atf4 Paxip1 Tulp4 Arhgap39 Zdbf2 Gata3 Ube2g2 Flrt3 Ppm1l 2310011J03Rik Ssx2ip Slc24a3 Poli Anapc4 Tlcd1 Clcn3 Ckap2 Tnfaip3 Cgrrf1 Acta1 Vps13d Gdpd1 Dynlt4
Btbd19 Asmt Lix1l Eda2r Gpr88 Galk2 Meis2 Coro6 Osbpl9 Eml6 Abcg2 Clip1 Hmgn1 Golph3l Pgm2l1 Htra2 Galnt9 Lyrm4 Fars2 Mtmr4 Rrp15 Eif2ak1 Pdlim4 Mlycd Tmem120b
Arsb Trim16 Phyhd1 Tigd3 Rab6a Zfp775 Agtrap Pld1 Hmgn2 A430033K04Rik Klhl40 Dusp3 Odc1 Chrnd Tmppe Tcn2 Znhit6 Ppox Fut1 Fgf21 Fem1c Htr2b Pla2g15 Spg11 Arl6ip5
Amz2 Fgd4 Arfip1 Stx7 Cenpi Tmem256 Nlgn2 Morc4 C1galt1 Bmf AW146154 Gm17455 Ost4 Med9 Myof Eya2 Zfp457 Atad3a Rhbdd1 Fam234b Sf3a3 Lrrn3 H13 Sh3bp2 Srpk1
Slc37a2 Dnal4 Rab7 Ppp1r18 Glt8d2 Cklf Sart3 Iscu Fam117a Cxxc1 Snx8 Cdk20 Nexn Triqk Erbb3 Hlcs Zfp51 Gnai1 Elovl1 Cfap97d1 Poll Dpcd Map3k7cl Krtap9-21 Agl
Tpm2 Ola1 Psmd10 Atg4a Xbp1 Cyp4f13 Cd2ap Arih2 Serbp1 Antxr2 Rhoa Zfp759 Tbc1d32 Trim25 Ssbp2 Eif4ebp1 Erich6 Uba5 Acad11 Ms4a18 Fntb Aunip Trabd BC005537 Sema6c
P2rx5 Tmub1 Rora Zbed4 Vps51 Ston2 Dcaf15 Tmem126b Cdc34 Pcif1 Foxk1 Rpf2 Tmem198b Dnajc14 Mprip Chkb Tppp3 Cavin2 Nudt15 Arl4a Tmem119 Ptk7 Vma21 Itgb1 Vgll3
Fundc2 Tfeb Chrng Eif4e Tmem181a Uchl5 Shprh Ro60 Rbm45 Etv1 Atp10d Eml2 Thbs1 Mypn Mief1 Atg7 Sytl1 Ms4a10 Rsph3a Ehbp1l1 Col4a2 Col4a1 Armcx1 Zfp54 Grip1
Mbd4 Ift122 Rgs8 Ube2d1 Zfp568 Fggy Trim23 Trappc13 Shld3 Ppard Mrgpre Ilkap Oip5 Nusap1 Ndufaf3 AW549877 Mfng Lipg Cdc42se2 E2f1 Arb2a Otoa Pradc1 Lrrc17 Cct7
Nbr1 Gss Ptn Tbc1d1 Rnf187 Cav2 Ttc9 Birc5 Slc43a3 Spta1 Nfkbil1 Atp6v1g2 Tmem229b Tango2 Arvcf Smarca5 Kmt2b Krtap4-25 Tfb1m Ryr1 Catsper1 Prkcd Slc38a9 Hspa12a Mtmr10
Hspb2 Cryab Mapre2 Dnase1l1 Nsg2 Tmem175 Gak Oxr1 Arfgef1 Tmbim4 Man2a1 Soat1 H2bc13 Mapk7 Nudt16 Hes6 Btg2 Tead2 Psmd3 Zmynd10 Glul Thrap3 Rgs2 Brat1 Xkrx
Ppp1r12b Nudt5 Mob3c Lmln Erlin2 Coasy Cdc123 Ube2h Pacs2 Osbpl5 Dnhd1 Crkl Cd44 Hnrnpdl Mro Aco1 Pcnx3 Map3k11 Sh3bgr Pttg1ip Akap13 Armcx2 Rfx7 Slc25a17 Ascc2
Atp1b3 Mks1 Smim20 Tmcc2 Mx2 Atp7a Ppp4r2 Baalc Calml4 Adss Flywch1 Cystm1 Taf6l Ephb3 Arpc2 Ddx47 Ypel3 Xpnpep2 Becn1 Wfs1 Washc1 Chuk Mrpl45 Glrx Nt5c3
Tmem231 Zbtb10 Spire1 Mrps16 Pdap1 Mylpf Sgsm3 Smdt1 Stx8 Limk1 Cfap52 Lrrc73 Dpp3 Fkbp3 Samtor Slc39a9 Erh Hdac11 Ctif Cbr3 Alcam Lrrc4c Hapstr1 Spop Mt2
Rab5b Ogn Ippk Scgb1c1 Sertad2 Commd2 Slc25a25 Asah1 Zfp263 Prpf19 Zranb3 R3hdm1 Fam178b Plxnb3 Adamtsl2 Oxsm Ngly1 Pabpn1 Tom1l1 Kmt2e Hsph1 Nrbp1 Ift38 1700037C18Rik Zc3h12b
Ssc5d Arhgap17 Slc35b4 Insig1 Klhl31 Grb2 Slc38a12 Scai Nat9 Sh3bgrl Mtap Mertk Krtap10-23 Rfxap Mon2 Krtap4-2 Pigt Atosb Habp4 Zscan30 Zbtb18 Sil1 Rpusd2 Midn Capza1
Samd4 Slc26a2 B3galt4 Cdh6 Prpf8 Ypel5 Prss33 Zfp738 Ubac1 Cdc25a Knop1 Iqck Krtap9-22 Carhsp1 Zfp729a Dgat1 Krtap1-3 Coq9 Ciapin1 Repin1 Fam53a Sync Slc7a7 Osbpl8 Dnajb1
Ptpa Crat Dst Dnajb4 Capn7 Spryd4 Fam171b Cast Arid5b Elmo3 Ascc3 Snn Rnf6 Churc1 Slc25a28 Smim7 Adck1 Ifitm3 Cabp1 Zfp68 Vcpkmt Gpr107 Ccnl2 Twsg1 Pogz
Ocel1 Nr2c1 Il4ra Mmp19 Helb Cd63 Ppil4 Gpx7 Tatdn2 Cacna1g Krtap10-22 Hint2 Acat1 Mrpl42 Stx12 Adk Tada1 Mtfr1 Desi2 Shox2 Smim13 Npepps Ndufs5 Mid1 Gstp1
Shisa5 Elmod2 Dennd1b Slc25a10 Zfp358 Vps45 Nfyc Zdhhc12 Dcaf5 Tnpo1 Piezo1 Tubb6 Pdia3 Copz1 Ckap5 Catsper2 Taf4 Lama2 Krtap9-1 E2f4 Fzr1 Glrx2 Sf3b3 Pld2 Cog4
Chd8 Tor1aip2 Tor1aip1 Cyb5b Slc5a4a Cblb Syvn1 Rmc1 Foxp1 Marchf5 Adamts7 Tmod1 Kazald1 Or2w25 Dennd2b Snrpd2 Qpctl Slc5a11 Asb10 Tram1 Calcoco1 Selenos Smarca4 Tubb2a Ube3d
Oasl1 Mfsd8 Krtap4-7 Pgls Acta2 Thap11 Hps1 Tubb2b Krtap10-21 Krtap9-20 Cdc42ep3 Wdr76 Mfap1a AI987944 Cdc25b Fadd Tmem185b Rtn4 Adamts12 Limd2 Tgif1 Gtpbp2 Fem1b Zfp931 Tnnc2
Dmp1 Hgfac Epor Sfswap Hsf2 Rnf39 Usp3 Irak1bp1 Atmin Kremen2 Zfhx4 Epc2 Tbc1d14 Sgcg Abcb1b Mideas Prox2 Lratd1 Arhgef9 Anxa5 1810062G17Rik Vars1 Naa60 Esrra D17H6S56E-5
Ccdc63 Trim39 Schip1 Nsmce1 Ndfip1 Insig2 Riok3 Or10p22 Snx3 Fbl Atxn7l1 Gsdmd Zfp111 Trim33 Cox8b Cacul1 Uggt1 Ppib Fam110a Tmem65 Kctd9 Dusp13 Cdca2 Capn15 Actr3
Wwtr1 Tecpr1 Kansl1 Sox9 Wif1 Rsl1 Rnf11 Pde2a H2-T13 Stub1 Klf5 Ythdf1 Prdx3 Tepsin Ndufaf8 Mterf4 Abcf1 Myadm Ddhd1 Hspa4l Ak1 Cox7a2l Rab17 Tnc Rnaseh2c
Mri1 Smyd1 Krtap4-13 Krtap4-20 Snai1 Pmp22 Msto1 Mdm2 Bcap31 Tmem9 Gstm5 Mettl21e Apod Pcyox1l Zfp945 Tm2d3 Fank1 Dhx32 Ubfd1 Tubb4b Ears2 Bmpr1a Azin1 Ppp1r3e Pakap
Ttc27 Gphn Dut Kif26b Bicc1 Gphr Fam237b Pycr1 Bdnf Glipr2 Zc3h12c Ndufs3 Kbtbd4 Thap1 Kbtbd6 Adam10 Akr1b1 Gcdh Aebp2 Yrdc Trim67 Atf6 1110065P20Rik Hnrnpa1 Hycc1
Wipi1 Slc25a31 Fasn Nhlrc2 Dclre1a Tpst2 Tpd52l2 Ptpn23 Elavl2 Ercc4 Cirbp Polr2j Mtmr6 Pkn3 Ncoa1 Fut4 Cdkl5 Arhgef19 P2rx4 Abhd11 Brd4 Abhd2 Mtrf1l Gm14326 Ubap2
